# thiamine metabolic process (GO:0006772)

Organism: Saccharomyces cerevisiae
Source: YeastEnrichr library GO Biological Process 2018
Set type: genes annotated to a Gene Ontology biological process

Genes (12):
THI4 PET18 THI13 THI6 THI5 THI12 THI21 SNO2 THI22 THI20 SNO3 THI11
